PMC4985348-bjc2016187x5.xlsx-B - CTA In GCC tissues-Unnamed 1 GUCY2C
Homo sapiens, Enrichr library Rummagene kinases

Study: PMC4985348
Set type: gene sets mined from supplementary tables of open-access papers
Resource: https://rummagene.com/

Genes (50):
ADAM2, TPTE, MAGEA6, SSX4, TDRD1, MAGEH1, TEX15, SSX1, SOX2, MAGEA8, MAGEA1, MORC1, MORC3, MAGEA2B, SSX9P, MAGEA9, MAGEC2, MAGEA9B, SSX5, FATE1, NXF2B, SPA17, SSX6P, MAGEB1, MAGEB4,
MAGEA3, SSX2, SSX2B, MAGEA10, MAGED2, SPO11, SSX7, BRDT, SOX17, SSX8P, MORC2, LDHC, MAGED1, SSX3, MAGEB2, MAGEA12, MAGEL2, MAGEA11, MORC4, MAGEA4, TPTE2, NXF2, MAGEA2, CAGE1, SSX4B
